GO0016742 hydroxymethyl formyl and related transferase activity
Mus musculus, miEAA, miRWalk GO mature

microRNAs (1):
mmu-miR-362-5p
